Gene list: nucleic acid transport
Species: Homo sapiens
Database: Harmonizome dataset GO Biological Process Annotations 2015
Description: The directed movement of nucleic acids, single or double-stranded polynucleotides involved in the storage, transmission and transfer of genetic information, into, out of or within a cell, or between cells, by means of some agent such as a transporter or pore. (Gene Ontology, GO_0050657)
Link: http://amigo.geneontology.org/amigo/term/GO:0050657
Set type: biological process

Genes (140):
CPSF2, RPSA, DHX38, POM121, THOC1, NUP88, NUP205, THOC3, LRPPRC, RFTN1, RBM8A, SEH1L, ATXN2, SUPT6H, DDX39A, SRSF9, CPSF3, CKAP5, SRSF5, SMG5, NXF5, NUP93, SRSF7, PHAX, NUP58,
CDC40, NUP43, HNRNPA1, THOC5, XPOT, XPO7, NUP62, HNRNPA1L2, RANBP17, ZC3H11A, NUP50, ENY2, TNKS, NCBP2, NUP214, SLBP, UPF2, HHEX, TST, NUP107, U2AF2, EIF5AL1, SRSF6, NDC1, DDX19A,
NCBP1, SRSF4, KHSRP, HNRNPA2B1, SMG1, NXT1, NUP98, AAAS, UPF3B, NUP54, SIDT1, DDX25, FYTTD1, MX2, THOC7, IGF2BP2, NUP35, BUD13, NUP85, G3BP2, SARNP, RNPS1, MRPL18, UPF1, NUP155,
FMR1, MAGOHB, UPF3A, ALKBH5, XPO1, GLE1, SMG7, AHCTF1, POLDIP3, SRSF11, RAE1, TPR, NXT2, MVP, CPSF1, NUP210, KIF5C, NUP133, EIF4E, RBFOX1, TSC1, THOC2, MAGOH, SRSF2, NUP188,
POLR2D, AGFG1, IGF2BP3, SRRM1, NUP37, MCM3AP, RFTN2, NUP160, ALYREF, XPO5, THOC6, EIF4A3, SEC13, DDX39B, DDX19B, RANBP2, SRSF1, NUP42, NXF3, RTRAF, EIF5A, IGF2BP1, SNUPN, QKI, NXF1,
NUP153, ZC3H3, SRSF10, PNPT1, IWS1, EIF5A2, CHTOP, NOL6, SRSF3, MYO1C, SENP2, SMG6, CASC3, SIDT2, PABPN1
